GO term: methylammonium transport
Species: Bos taurus
Database: Gene Ontology annotations
Description: The directed movement of methylammonium into, out of or within a cell, or between cells, by means of some agent such as a transporter or pore.
Identifier: GO:0015843
Parent terms: is a amine transport; is a one-carbon compound transport
Child terms with annotated genes: methylammonium transmembrane transport (2)
Aspect: biological process
Evidence codes: IEA electronic annotation

Genes annotated directly (1):
- AQP8 (aquaporin 8): involved in, IEA

Further genes annotated to more specific terms (1):
RHAG
